NAD-dependent protein-lysine depropionylase activity
Rattus norvegicus, Gene Ontology annotations

Catalysis of the reaction:H2O + N(6)-propanoyl-L-lysyl-[protein] + NAD+ = 3''-O-propanoyl-ADP-D-ribose + L-lysyl-[protein] + nicotinamide.

Identifier: GO:0106231
Parent terms: is a NAD-dependent protein lysine deacylase activity
Aspect: molecular function
Evidence codes: IEA electronic annotation; ISO sequence orthology; ISS sequence or structural similarity

Genes annotated directly (2):
- Sirt1 (sirtuin 1): enables, ISS; IEA; ISO
- Sirt7 (sirtuin 7): enables, ISS; IEA; ISO
